# 25-hydroxycholesterol 7-alpha-hydroxylase activity

Organism: Sus scrofa
Source: Gene Ontology annotations
Aspect: molecular function
Evidence codes: IEA electronic annotation

Catalysis of the reactions: 25-hydroxycholesterol + O2 + reduced [NADPH--hemoprotein reductase] = 7alpha,25-dihydroxycholesterol + H+ + H2O + oxidized [NADPH--hemoprotein reductase]. Also converts (25R)-cholest-5-ene-3beta,26-diol to (25R)-cholest-5-en-3beta,7alpha,26-triol.

Genes annotated directly (1):
- CYP7B1 (cytochrome P450 family 7 subfamily B member 1): enables, IEA

Identifier: GO:0033783
Parent terms: is a steroid 7-alpha-hydroxylase activity; is a oxidoreductase activity, acting on paired donors, with incorporation or reduction of molecular oxygen, reduced flavin or flavoprotein as one donor, and incorporation of one atom of oxygen
